Organism: Homo sapiens
Source: LncTarD

Positively regulated targets (1):
- RUNX2 (RUNX family transcription factor 2): Pancreatic cancer, ceRNA(miR-765-3p), cell growth(+);cell migration(+);cell invasion(+);cell cycle(+);apoptosis process(+); PMID 30739523

Regulator (lncRNA or gene): LINC00994 (long independently transcribed non-coding RNA 994)
